# charcot-marie-tooth disease, type 4d

Organism: Homo sapiens
Source: Harmonizome dataset OMIM Gene-Disease Associations
Set type: phenotype
Association: gene-phenotype associations by literature evidence for phenotype-causing gene mutations
Measurement: association by literature curation

Charcot-Marie-Tooth disease type 4D (CMT4D) is a severe form of Charcot-Marie-Tooth disease type 4 (see this term), a demyelinating hereditary motor and sensory neuropathy, characterized by gait disorder manifesting in the first decade of life, followed by upper limb involvement observed in the second decade , and sensorineural deafness usually manifesting in the second or third decade of life. (Orphanet Rare Disease Ontology, Orphanet_99950)

Genes (1):
NDRG1

Link: http://www.omim.org/entry/601455
